microRNA set: ACACACU
Species: Homo sapiens
Database: miEAA, miRBase Seed family mature

microRNAs (1):
hsa-miR-603
